Organism: Danio rerio
Source: Gene Ontology annotations
Aspect: molecular function
Evidence codes: IBA biological aspect of ancestor; IEA electronic annotation

Genes annotated directly (1):
- xdh: enables, IEA; IBA

GO term: xanthine dehydrogenase activity
Catalysis of the reaction: xanthine + NAD+ + H2O = urate + NADH + H+.
Identifier: GO:0004854
Parent terms: is a oxidoreductase activity, acting on CH or CH2 groups, NAD or NADP as acceptor
